carbon-oxygen lyase activity, acting on polysaccharides
Escherichia coli K-12, Gene Ontology annotations

Catalysis of the cleavage of a carbon-oxygen bond by the elimination of an alcohol from a polysaccharide.

Identifier: GO:0016837
Parent terms: is a carbon-oxygen lyase activity
Child terms with annotated genes: peptidoglycan lytic transglycosylase activity (9)
Aspect: molecular function
Evidence codes: IEA electronic annotation

Genes annotated directly (2):
- emtA (lytic murein transglycosylase E): enables, IEA
- mltF (membrane-bound lytic murein transglycosylase F): enables, IEA

Further genes annotated to more specific terms (7):
- mltA (membrane-bound lytic murein transglycosylase A)
- mltB (membrane-bound lytic murein transglycosylase B)
- mltC (membrane-bound lytic murein transglycosylase C)
- mltD (membrane-bound lytic murein transglycosylase D)
- mltG (endolytic murein transglycosylase)
- rlpA (rare lipoprotein RlpA)
- slt (soluble lytic murein transglycosylase)
